Organism: Homo sapiens
Source: ChEA3 tissue library, prostate
Content: genes co-expressed with the factor in samples of this tissue

Co-expressed genes (300):
DEFB119, FATE1, PRM1, PRM2, DEFB123, MAGEB1, NR5A1, H2BC1, TRPC5OS, SYCN, SSTR3, PRND, DPEP1, H2AC1, NXF3, TKTL1, PHF24, CST9L, SERPINA5, TBX22, EPPIN-WFDC6, OOSP2, BOD1L2, DCAF8L2, RTL9,
TMEM229A, TKTL2, DDX4, AKAP4, HSD17B3, MMD2, APOA1, CLEC12B, KIAA1210, SUSD3, SNX33P1, HDGFL1, SMCP, DHH, FAM236A, SPATA8, DCAF12L1, DMRT1, ACTL7B, HSF5, WFDC6, IRGC, ACE2, H3-4, TUBA3C,
H2BC2P, VSIG1, GATA5, RNF17, SUPT20HL2, ZNRF4, ACTL9, INHA, H4C6, TNP1, TCEAL6, LLNLF-136C3.1, ILDR2, MBNL3, REEP1, SOX3, LAMC3, H1-6, C16orf82, CETN1, ACTRT2, WT1, PLXNC1, CHST3, SOHLH1,
DCAF4L2, MYO7A, CT47A1, SLC52A3, RNASE1, PASD1, UTF1, GLUD2, MRO, CCDC42, C18orf63, NDRG4, ANKRD7, LUZP4, PTGDS, MAGEB16, WIPF3, CDH23, CAND2, PRPS2, MAGEB3, GPRC5B, ISYNA1, KEL, TCEAL5,
CHPF, FBLN2, ERBB4, ACTL7A, CHODL, KCNH2, TMX4, ZNF536, CT47A6, ANKRD63, ANHX, STAR, DCAF12L2, SPOCK2, PHF7, ZNF444P1, DCAF4L1, DPEP3, ZNF516, PIWIL2, ZPBP, CILP, MAGEB4, FBXO21, FBXO47,
GPC5, DAZL, ADAD1, NUDT10, FAM133A, GSC2, NPTX2, TAF7L, REG3G, CSDC2, WNK3, ZNF711, SERPINF1, RP5-862P8.2, CLDN11, CPNE5, TRIM71, JCAD, LELP1, PLCD1, AFF2, GSTA2, HCN4, PLK5, GATM,
CITED1, NR6A1, LYZL1, GAS7, CYP26B1, SPO11, KCNK13, DLK1, LYZL6, AARD, SORT1, SLC7A4, PAK6, CMTM2, PLAAT5, PSAPL1, PGK2, C19orf84, TRPS1, RP11-143H17.1, FRMPD1, MED15P4, MCF2, KLHL15, SLC30A3,
IGSF11, KIF2B, AQP5, NOVA2, PPP1R2C, AMH, TCP11, CTSV, H2AC2P, CLU, TPST2, CELSR2, ENTHD1, ZBTB7C, MARK2P17, CD300LG, DUSP15, GDF10, ENG, CFAP46, LAMA2, ZNF280B, LL0XNC01-16G2.1, RASSF2, CT47B1,
RP11-1212A22.1, SPMIP9, SYNE2, ESPN, PIWIL1, CYP11A1, SCN9A, RIMS4, CST3, PHYHIP, SEPTIN6, SEMA6C, SLC45A4, ANKS1A, PTCH1, GPR37, SLC4A5, ZNF541, PRR23A, OBSL1, GSTA1, FBXL19, ADORA1, HS6ST1, MAGEB2,
SLC27A6, TGM4, ARHGEF10, INF2, PLPP7, GPC1, KLHL4, MROH8, AL050303.12, NUDT11, CXorf51B, PLP1, TMEM130, ANKRD30BL, GAS6, VWF, ARHGAP20, MPC1L, RBMXL2, AP2A1, LRP8, ACSBG2, SPACA1, BBX, ABCB10P3,
PRKACG, MAMLD1, SLC44A2, EPHA4, CARMIL1, SOX30, DCTN1, CMTR1, NYAP1, PWWP3B, SH3TC2, NANOS2, LPIN2, LAMA1, CTC-559E9.9, KIF26A, PKD1P5, AC126365.1, IGLL4P, PLPPR3, POM121L12, RBMXL3, MTMR4, CENPVL3, TOPAZ1,
MMP15, ALG1L15P, WNT6, MMP28, ALDH1A1, MYO9B, PROK1, CTC-559E9.12, CPAMD8, SHROOM2, SMOC1, LRRC24, RBM46, REEP6, ZCCHC13, TGIF2LY, TPD52L3, WFS1, EPHB1, SBF1, PSMA8, CDC42EP4, F10, PRR35, LPAR2

Transcription factor: GATA4 (GATA binding protein 4)
